trequinsin CTD 00001702
Homo sapiens, Enrichr library DSigDB

Set type: genes related to a drug: targets, kinase assay hits, perturbation signatures and literature links
Resource: http://tanlab.ucdenver.edu/DSigDB/DSigDBv1.0/

Genes (16):
EHMT2, NFKB1, PDE3B, PDE4A, PDE7A, PDE4D, MAPK1, CBX1, TDP1, PDE4B, CYP2C9, ATAD5, PDE8B, PDE4C, PDE3A, CFTR
